TALNETANT
Homo sapiens, Probes & Drugs

Targets (9):
- CYP1A2 (cytochrome P450 family 1 subfamily A member 2): biochemical pActivity 5.3
- CYP2C19 (cytochrome P450 family 2 subfamily C member 19): biochemical pActivity 5.05
- CYP2C9 (cytochrome P450 family 2 subfamily C member 9): biochemical pActivity 5.7
- CYP2D6 (cytochrome P450 family 2 subfamily D member 6 (gene/pseudogene)): biochemical pActivity 4.75
- CYP3A4 (cytochrome P450 family 3 subfamily A member 4): biochemical pActivity 5.4
- OPRM1 (opioid receptor mu 1): cellular pActivity 5.73
- TACR1 (tachykinin receptor 1): biochemical pActivity 4.9
- TACR2 (tachykinin receptor 2): antagonist; biochemical pActivity 6.85; cellular pActivity 6.84
- TACR3 (tachykinin receptor 3): antagonist; biochemical pActivity 8.2; cellular pActivity 8.34; drug target
